# EEC syndrome

Organism: Mus musculus
Source: Rat Genome Database disease ontology annotations
Evidence codes: IAGP association of genotype and phenotype; IMP mutant phenotype; ISO sequence orthology

A syndrome characterized by ectrodactyly, ectodermal dysplasia, and orofacial clefts (cleft lip-palate).

Genes annotated directly (2):
- Arhgap29 (Rho GTPase activating protein 29): IAGP from MouseDO
- Trp63 (transformation related protein 63): IMP PMID:23775923; ISO from ClinVar PMID:10535733; ISO from CTD PMID:11462173; 4 more

Identifier: DOID:0060782
Synonyms: cleft lip-cleft palate-lobster claw deformity syndrome; ectrodactyly-cleft lip/palate syndrome; ectrodactyly, ectodermal dysplasia, and cleft lip-palate syndrome; ectrodactyly-ectodermal dysplasia-clefting (EEC) syndrome; ectrodactyly-ectodermal dysplasia-clefting syndrome; Rudiger syndrome 1
Parent terms: is a autosomal dominant disease; is a ectodermal dysplasia; is a syndrome; is a cleft palate; is a cleft lip
Child terms with annotated genes: ectrodactyly, ectodermal dysplasia, and cleft lip-palate syndrome 3 (1)
